Organism: Mus musculus
Source: Alliance of Genome Resources disease annotations
Evidence codes: IEA electronic annotation; TAS traceable author statement

Associated genes (1):
- Sox10 (SRY (sex determining region Y)-box 10): implicated, TAS (Sox10<Dom>) PMID:20739296 | implicated via orthology, IEA based on SOX10 (Hsa)

Disease: Waardenburg syndrome type 4C
A Waardenburg syndrome characterized by pigmentary abnormalities of the hair, skin, and eyes, congenital sensorineural hearing loss, and Hirschsprung disease that has material basis in heterozygous mutation in the SOX10 gene on chromosome 22q13.
Identifier: DOID:0110955
Synonyms: Waardenburg syndrome type IVC; WAARDENBURG SYNDROME WITH HIRSCHSPRUNG DISEASE, TYPE 4C; Waardenburg Syndrome With Hirschsprung Disease, Type 4c Waardenburg Syndrome, Type Ivc; WS4C
Parent terms: is a Waardenburg Syndrome Type 4
